# X-linked intellectual disability-short stature-overweight syndrome

Organism: Drosophila melanogaster
Source: Alliance of Genome Resources disease annotations
Evidence codes: IEA electronic annotation

A syndromic X-linked intellectual disability characterized by borderline to severe intellectual disability often associated with speech delay, short stature, elevated body mass index, and a truncal obesity pattern in older males that has material basis in hemizygous mutation in the THOC2 gene on chromosome Xq25.

Associated genes (1):
- tho2 (tho2): implicated via orthology, IEA based on THOC2 (Hsa), Thoc2 (Mmu)

Identifier: DOID:0112056
Synonyms: Kumar type of X-linked syndromic intellectual developmental disorder; MRX12; MRX35; MRXSK; XLID12; X-linked intellectual developmental disorder 12
Parent terms: is a syndromic X-linked intellectual disability; is a X-linked recessive disease
